# brush border epithelial cell

Organism: Danio rerio
Source: FishEnrichr library Phenotype GeneRIF Predicted zscore
Set type: genes predicted for the term from their co-expression with genes already linked to it

Genes (85):
dio1 rdh1 rpl5a myo1cb tm4sf4 rab11a lum optn st3gal7 clint1a apoc1 gja4 gatm oca2 furina fabp2 aldh8a1 ihha mitfa pllp iars1 p2rx4a paics cat cdo1
cldn15lb gpx4a enc3 cyp3a65 rbp4 dhrs9 grhl1 slc2a2 fabp1b.1 tspan36 erp44 slc3a2a ttpa itgav kita anxa4 slc45a2 slc34a2a net1 sec24d slc31a1 erbb3a cd2ap tm4sf5 col18a1a
jupa gli2a osr2 cd36 plxnb2a.1 hsd17b4 cav1 cobl csad eepd1 myo1b creb3l2 cftr gba2 gamt slc24a5 jag1b cfl1l leg1.1 mvp myh9a slco1d1 myo5b nox1 aqp3a
tp63 bace2 slc26a2 ak2 mttp erbb3b gpx4b itgb3a nherf1a itga6b
